Organism: Mus musculus
Source: Gene Ontology annotations
Aspect: biological process
Evidence codes: IBA biological aspect of ancestor; IDA direct assay; IEA electronic annotation; IMP mutant phenotype; ISO sequence orthology; ISS sequence or structural similarity

Genes annotated directly (12):
- Gtpbp1 (GTP binding protein 1): involved in, ISS; ISO; IEA
- Khsrp (KH-type splicing regulatory protein): involved in, ISS; ISO
- Mettl16 (methyltransferase 16, N6-methyladenosine): involved in, IEA
- Mettl3 (methyltransferase 3, N6-adenosine-methyltransferase complex catalytic subunit): involved in, IMP PMID:33020597
- Mir7578 (microRNA 7578): acts upstream of or within, IDA (has input Egr1) PMID:23184950 | involved in, IEA
- Mov10 (Mov10 RISC complex RNA helicase): involved in, ISS; ISO
- Pnpt1 (polyribonucleotide nucleotidyltransferase 1): involved in, ISS; ISO; IEA
- Prr5l (proline rich 5 like): involved in, ISS; IEA; ISO
- Rc3h1 (RING CCCH (C3H) domains 1): involved in, IMP PMID:25026077; IDA PMID:26000482
- Zc3h12a (zinc finger CCCH type containing 12A): involved in, IDA PMID:19322177; IDA PMID:23185455; IEA; ISO
- Zc3hav1 (zinc finger CCCH type, antiviral 1): involved in, ISS; IBA; ISO
- Zfp36 (zinc finger protein 36): involved in, IMP PMID:15634918

Genes annotated directly: involved in, IEA; ISO (5):
Ttc5 Upf1 Cnot1 Cnot7 Cnot8

Further genes annotated to more specific terms (99):
Mapk8 Senp1 Fmr1 Cnot6 Helz Zc3h12b Ythdf1 Eif4enif1 Elavl1 Pabpc1 Tut7 Cnot6l Dcps Dcaf12 Mir196a-1 Zfp36l2 Dis3l2 Cnot2 Pabpn1 Lsm1 Nanos3 Ago3 Trim71 Mir451b Mlh1
Tut1 Fxr1 Tnrc6a Rida Mex3d Cpeb3 Epha4 Piwil2 Ago2 Mir196b Plekhn1 Pum1 Dhx36 Caprin1 Pias4 Cnot3 Pan3 Celf1 Ythdf3 Pnldc1 Pan2 Ythdf2 Cnot9 Rbm33 Dcp2
Nanos2 Mapk9 Qki Rc3h2 Nynrin Tut4 Rock1 Noct Stat3 Gtsf1 Mettl14 Mir451a Zfp36l3 Patl1 Rock2 Tob1 Btg2 Piwil4 Mir196a-2 Fxr2 Piwil1 Khnyn Jak2 Zfp36l1 Pde12
Alkbh5 Dcp1a CK137956 Patl2 Rbm24 Mir144 Dnd1 Tardbp Hnrnpd Parn Tnrc6b Zc3h12d Rbx1 Nanos1 Dcp1b Cul4a Samd4b Zc3h12c Pabpn1l Gigyf2 Tnrc6c Samd4 Cnot4 Fto

GO term: positive regulation of mRNA catabolic process
Any process that increases the rate, frequency, or extent of a mRNA catabolic process, the chemical reactions and pathways resulting in the breakdown of RNA, ribonucleic acid, one of the two main type of nucleic acid, consisting of a long, unbranched macromolecule formed from ribonucleotides joined in 3',5'-phosphodiester linkage.
Identifier: GO:0061014
Parent terms: is a positive regulation of catabolic process; is a regulation of mRNA catabolic process; is a positive regulation of mRNA metabolic process
Regulates: positively regulates mRNA catabolic process
Child terms with annotated genes: positive regulation of nuclear-transcribed mRNA poly(A) tail shortening (12); mRNA destabilization (101); positive regulation of nuclear-transcribed mRNA catabolic process, deadenylation-dependent decay (14); positive regulation of deadenylation-independent decapping of nuclear-transcribed mRNA (1); negative regulation of 3'-UTR-mediated mRNA stabilization (5)
